Set: HUCCT1 BILIARY TRACT
Species: Homo sapiens
Database: Enrichr library Cancer Cell Line Encyclopedia
Set type: genes highly expressed in a cancer cell line relative to other lines
Resource: https://portals.broadinstitute.org/ccle/home

Genes (21):
- SFTA2 (surfactant associated 2)
- TNFSF18 (TNF superfamily member 18)
- EPHX3 (epoxide hydrolase 3)
- FLJ45513 (uncharacterized LOC729220)
- KISS1 (KiSS-1 metastasis suppressor)
- SKAP1 (src kinase associated phosphoprotein 1)
- IL37 (interleukin 37)
- GPRIN2 (G protein regulated inducer of neurite outgrowth 2)
- HBBP1 (hemoglobin subunit beta pseudogene 1)
- C4BPB (complement component 4 binding protein beta)
- REN (renin)
- KRT32 (keratin 32)
- SPOCK2 (SPARC (osteonectin), cwcv and kazal like domains proteoglycan 2)
- C6orf15 (chromosome 6 open reading frame 15)
- MGC16275 (uncharacterized protein MGC16275)
- CFAP299 (cilia and flagella associated protein 299)
- PTPRB (protein tyrosine phosphatase receptor type B)
- CSF2 (colony stimulating factor 2)
- CCDC152 (coiled-coil domain containing 152)
- NPB (neuropeptide B)
- TNFSF11 (TNF superfamily member 11)
